Therapeutic Target Database, successful target

Drugs by highest clinical status
Approved: Riociguat (modulator); Vericiguat (modulator)
Phase 2: FK-409 (modulator)
Investigative: BAY412272 (activator); ODQ (inhibitor); NS 2028 (inhibitor)

Function: Probably plays a specific functional role in the rods and/or cones of photoreceptors. It may be the enzyme involved in the resynthesis of cGMP required for recovery of the dark state after phototransduction.
EC number: EC 4.6.1.2
Synonyms: Rod outer segment membrane guanylate cyclase; Retinal guanylyl cyclase 1; ROS-GC; RETGC1; RETGC-1; RETGC; Guanylate cyclase 2D, retinal; GUC2D; GUC1A4; CORD6
Gene: GUCY2D
Target: Soluble guanylyl cyclase (GUCY2D)
